Organism: Rattus norvegicus
Source: Gene Ontology annotations
Aspect: biological process
Evidence codes: ISO sequence orthology

Genes annotated directly (1):
- Chst11 (carbohydrate sulfotransferase 11): acts upstream of or within, ISO

Further genes annotated to more specific terms (1):
- Smpd3 (sphingomyelin phosphodiesterase 3)

GO term: polysaccharide localization
Any process in which a polysaccharide is transported to, or maintained in, a specific location.
Identifier: GO:0033037
Synonyms: polysaccharide localisation
Parent terms: is a macromolecule localization
Child terms with annotated genes: polysaccharide transport (1)
